# paroxysmal extreme pain disorder

Organism: Homo sapiens
Source: Alliance of Genome Resources disease annotations
Evidence codes: IAGP association of genotype and phenotype

An autonomic nervous system disease characterized by onset in the neonatal period or infancy of paroxysms of rectal, ocular, or submandibular pain with flushing that has material basis in heterozygous mutation in the SCN9A gene on chromosome 2q24.3.

Associated genes (1):
- SCN9A (sodium voltage-gated channel alpha subunit 9): implicated, IAGP

Identifier: DOID:0111537
Synonyms: familial rectal pain; PEPD; PEXPD; submandibular, ocular, and rectal pain with flushing
Parent terms: is a autosomal dominant disease; is a autonomic nervous system disease; is a Pain
